microRNA set: GO0090344 negative regulation of cell aging
Species: Rattus norvegicus
Database: miEAA, miRWalk GO mature

microRNAs (3):
- rno-miR-132-3p
- rno-miR-21-5p
- rno-miR-494-3p
